regulation of protein localization to nucleus
Homo sapiens, Gene Ontology annotations

Any process that modulates the frequency, rate or extent of protein localization to nucleus.

Identifier: GO:1900180
Synonyms: regulation of protein localisation to nucleus; regulation of protein localization in cell nucleus; regulation of protein localization in nucleus
Parent terms: is a regulation of protein localization
Regulates: regulates protein localization to nucleus
Child terms with annotated genes: regulation of protein import into nucleus (52); negative regulation of protein localization to nucleus (32); positive regulation of protein localization to nucleus (85); regulation of protein localization to nucleolus (12); regulation of protein localization to Cajal body (10)
Aspect: biological process
Evidence codes: IDA direct assay; IEA electronic annotation; IMP mutant phenotype

Genes annotated directly (5):
- ATP13A2 (ATPase cation transporting 13A2): involved in, IMP PMID:27278822; IEA
- PIN1 (peptidylprolyl cis/trans isomerase, NIMA-interacting 1): involved in, IDA (has input CTNNB1) PMID:11533658
- SHH (sonic hedgehog signaling molecule): involved in, IDA (has input CCNB1) PMID:11331587
- SUMO3 (small ubiquitin like modifier 3): involved in, IDA (has input BASP1) PMID:19050011; IEA
- SUMO4 (small ubiquitin like modifier 4): involved in, IDA (has input TFAP2A) PMID:16236267; IEA

Further genes annotated to more specific terms (121):
AKT1, APOD, APP, BAG3, BMP4, BYSL, CABP1, CACNB4, CARD10, CCT2, CCT3, CCT4, CCT5, CCT6A, CCT7, CCT8, CD36, CDH1, CDK1, CDK5RAP3, CDKN2A, CHP1, CHP2, CLDN18, COPS9,
CREBBP, CTNNA1, DMAP1, DTX3L, ECT2, EDN1, EFCAB7, EIF2AK3, EP300, F2, FAM170A, FERMT1, FERMT2, FLNA, GLUL, GSK3B, HCLS1, HDAC3, HSP90AA1, HYAL2, ILRUN, INS, IPO5, IPO7, JAK1,
JAK2, JUP, KAT7, LAMTOR5, LARP7, LATS1, LATS2, LEP, LILRB4, LIMK2, MARK3, MAVS, MCRS1, MDFIC, MEPCE, MFHAS1, MTOR, NFKBIA, NGFR, NMD3, NPM1, NUP58, NVL, ORMDL3, OTUD7B,
PARK7, PARP1, PARP9, PIK3R1, PIK3R2, PINX1, PLK1, POLR1A, PPP3CB, PRKCD, PRKD1, PYHIN1, RAB23, RAN, RBM22, SESN2, SIGMAR1, SIN3A, SIRT6, SMAD3, SUFU, SUMO1, TARDBP, TCF7L2, TCP1,
TERT, TESK1, TFRC, TGFB1, TGFB2, TMEM98, TPR, TRIM28, TRIM40, TYK2, UBR5, UFM1, WWTR1, XBP1, YAP1, YWHAB, YWHAE, YWHAZ, ZC3H12A, ZIC1, ZPR1
